# I5 neuron

Organism: Caenorhabditis elegans
Source: WormBase anatomy annotations

Neuron class of one pharyngeal interneuron, posterior sensory.

Genes expressed here (40):
- cysl-1 (Cysteine synthase 1): WBPaper00040881
- ida-1 (Receptor-type tyrosine-protein phosphatase-like ida-1): enriched, WBPaper00061340; WBPaper00061651
- gpla-1 (Bursicon): WBPaper00062670; WBPaper00065640 | enriched, WBPaper00061651; WBPaper00065841
- sng-1 (Synaptogyrin homolog 1): WBPaper00039786 | enriched, WBPaper00025141
- sqr-1 (G-protein coupled receptors family 1 profile domain-containing protein;Putative G-protein coupled receptor F59B2.13): WBPaper00002319 | enriched, WBPaper00061340; WBPaper00061651; WBPaper00065841
- zag-1 (Zinc finger E-box-binding homeobox protein zag-1): WBPaper00060123 | enriched, WBPaper00065841
- flp-32 (FMRF-Like Peptide): enriched, WBPaper00025141; WBPaper00061340; WBPaper00061651; 1 more
- acr-15 (Acetylcholine receptor subunit alpha-type acr-15): WBPaper00028761 | enriched, WBPaper00065841
- gopc-1 (Golgi-associated PDZ and coiled-coil motif-containing protein): enriched, WBPaper00025141; WBPaper00061340; WBPaper00061651; 1 more
- R02F2.1 (Cyclin-like domain-containing protein): enriched, WBPaper00061340; WBPaper00061651
- ceh-6 (Homeobox protein ceh-6): WBPaper00060123 | enriched, WBPaper00061340; WBPaper00065841
- eat-4 (Major facilitator superfamily (MFS) profile domain-containing protein;putative vesicular glutamate transporter eat-4): WBPaper00044482 | enriched, WBPaper00061651; WBPaper00065841
- egl-21 (Carboxypeptidase E): enriched, WBPaper00061340; WBPaper00061651
- ceh-34 (Homeobox protein ceh-34): WBPaper00037049; WBPaper00060123 | enriched, WBPaper00061340; WBPaper00061651; WBPaper00065841
- ceh-53 (Homeobox domain-containing protein): WBPaper00060123 | enriched, WBPaper00061340; WBPaper00061651; WBPaper00065841
- lin-11 (Protein lin-11): WBPaper00060123 | enriched, WBPaper00061340; WBPaper00065841
- eat-20 (Abnormal pharyngeal pumping eat-20): WBPaper00003907
- flp-13 (SPSAVPLIRF-amide): WBPaper00024197; WBPaper00030839 | enriched, WBPaper00025141; WBPaper00061340; WBPaper00061651; 1 more
- dbl-1 (Protein dbl-1): WBPaper00003401 | enriched, WBPaper00065841
- rig-6 (Contactin rig-6): WBPaper00041705 | enriched, WBPaper00025141
- pnc-1 (nicotinamidase): WBPaper00045161
- unc-47 (Vesicular GABA transporter): uncertain, WBPaper00050266
- gpa-2 (Guanine nucleotide-binding protein alpha-2 subunit): WBPaper00002707 | enriched, WBPaper00061340; WBPaper00065841
- mgl-2 (G-protein coupled receptors family 3 profile domain-containing protein): uncertain, WBPaper00046658
- unc-4 (Homeobox protein unc-4): WBPaper00002281; WBPaper00004594; WBPaper00044613; 1 more | enriched, WBPaper00025141; WBPaper00061340; WBPaper00061651; 1 more
- F28E10.1 (BZIP_Maf domain-containing protein;Flocculation protein FLO11-like;IF rod domain-containing protein;Muscle M-line assembly protein unc-89;Titin;Titin-like;Transposase): enriched, WBPaper00025141; WBPaper00061340; WBPaper00061651; 1 more
- flp-2 (SPREPIRF-amide): WBPaper00024197 | enriched, WBPaper00025141; WBPaper00061651; WBPaper00065841
- ins-10 (INSulin related): WBPaper00045249 | enriched, WBPaper00061340; WBPaper00061651; WBPaper00065841
- ric-19 (Resistance to inhibitors of cholinesterase protein 19): WBPaper00004371 | enriched, WBPaper00025141; WBPaper00061340
- F49H12.4 (uncharacterized protein): enriched, WBPaper00025141; WBPaper00061340; WBPaper00061651; 1 more
- lin-41 (Protein lin-41): WBPaper00061922
- unc-6 (Netrin unc-6): WBPaper00002378 | enriched, WBPaper00025141
- ddn-1 (Protein containing ALS2cr12 (ALS2CR12) signature): WBPaper00053550 | enriched, WBPaper00025141
- dmd-4 (Doublesex- and mab-3-related transcription factor dmd-4): enriched, WBPaper00025141; WBPaper00061340; WBPaper00061651; 1 more
- tbx-2 (T-box protein 2): WBPaper00006381 | enriched, WBPaper00061340; WBPaper00061651; WBPaper00065841
- unc-7 (Innexin;Innexin unc-7): WBPaper00047129 | enriched, WBPaper00061340
- flp-4 (FMRF-Like Peptide): WBPaper00024197 | enriched, WBPaper00025141; WBPaper00061340; WBPaper00061651; 1 more
- exc-7 (RRM domain-containing protein): WBPaper00058767 | enriched, WBPaper00061340
- ins-1 (Insulin-like peptide INSL5): enriched, WBPaper00025141; WBPaper00061340; WBPaper00061651; 1 more
- F56F10.2 (F-box domain-containing protein): enriched, WBPaper00025141; WBPaper00061340; WBPaper00061651

Genes expressed here: WBPaper00060123 (15):
ceh-100, ceh-18, ceh-21, ceh-30, ceh-38, ceh-39, ceh-41, ceh-44, ceh-48, ceh-58, ceh-74, ceh-82, ceh-88, ceh-89, irx-1

Genes expressed here: enriched, WBPaper00025141 (914):
ZK973.11, coh-1, Y19D10A.10, idpp-13, unc-18, hxk-1, F25B4.4, dcar-1, nssp-12, W02B12.13, ppfr-1, glb-32, jph-1, zfp-3, mutd-1, bpl-1, F44E2.9, glb-30, sec-15, dnj-8, F29A7.4, acr-14, dnj-23, pcdr-1, gpx-4,
anat-1, Y71F9B.2, F15D4.5, clec-57, lsm-7, C38D9.2, Y43F8A.2, pde-4, mtpn-1, pdl-1, ubc-19, Y18H1A.4, abl-1, cyp-33C4, D2096.5, F18H3.1, mai-1, egc-1, trpp-3, Y106G6G.2, R05F9.9, W06B4.1, C54G4.5, C17H12.10, rpm-1,
Y102A5C.2, F09F7.5, Y39A1A.24, K12H6.5, Y69H2.3, lsm-5, fbxa-106, nape-1, hip-1, ser-4, jmjd-5, F55H2.7, acy-1, cdk-11.2, C03H5.6, nssp-44, F17C11.6, lron-14, Y111B2A.2, Y34B4A.7, ekl-1, pxn-1, ubxn-1, F42H10.2, F22D6.9,
tps-1, Y75B12B.1, AH10.2, Y46G5A.20, T14B1.1, irld-65, his-74, nepr-1, piki-1, nspg-9, rsp-5, athp-2, cls-3, egl-30, lev-10, Y71F9B.1, klc-2, K02E2.6, ins-18, rpb-11, C16E9.2, ncbp-1, gst-29, nhr-116, rskd-1,
rcs-1, cest-15, dct-16, unc-5, frpr-14, C25A11.10, srbc-31, C31B8.12, K01A11.1, F08F3.1, pdpr-1, B0261.7, K02D10.4, dnj-3, ilys-5, hcf-1, F59E12.16, blos-9, rde-12, cyp-33C5, plg-1, C27F2.7, tbc-8, C42C1.12, rpy-1,
gpa-9, madd-3, nhr-240, srp-8, exc-6, F53B1.3, lido-12, R12C12.7, droe-8, ric-4, spp-2, bus-8B, Y7A5A.3, cutl-19, F21D5.5, H23L24.1, F58D5.2, Y37H2C.4, srh-41, pigo-1, vha-13, F59B8.1, mcu-1, Y57A10A.7, asp-9,
nlp-9, arrd-18, tag-68, mdt-29, tsp-7, ivd-1, C01C4.3, nhr-95, fbxa-171, C09F5.3, twk-30, K09F5.6, baz-2, Y71A12C.2, fbxb-14, ugt-46, ndrr-2, glod-4, mus-81, R01E6.7, Y37E11B.1, nlp-21, gly-12, F46C5.2, C07H6.2,
Y59A8B.12, F59E12.6, unc-17, fbxa-94, gba-1, C50E10.1, lir-3, pcbd-1, sto-6, F58A4.2, Y47D3A.5, CD4.8, otpl-4, svop-1, C55C3.3, unc-3, madd-4, ubc-14, ced-1, sel-11, F30F8.1, mab-9, K04C1.3, C53A5.9, fis-2,
F49E2.5, best-18, prx-5, ubr-5, ccdc-149, F32B5.7, cal-8, F08D12.12, hst-1, R07E5.11, fbxa-100, snn-1, frm-3, F22D6.8, feh-1, F48E3.2, mpz-1, B0524.5, mdt-9, K05C4.8, cec-8, spc-1, mtcu-1, C33D3.3, F10E7.9,
wdfy-3, C49C8.8, ets-6, Y67D8C.9, lin-13, mrp-6, syp-5, lin-2, scbp-2, cyy-1, K07C11.7, Y54E5A.8, Y67A10A.7, T19C4.5, W04A8.1, emr-1, rars-2, glb-18, dop-6, T04D3.8, C17H12.2, pas-2, R02D5.4, C24H12.2, blos-1,
npr-39, Y55F3BR.1, rpb-4, tba-2, rpt-1, fbxa-115, ajm-1, Y6E2A.4, bath-21, snr-6, ned-8, R09A8.5, eif-3.L, Y57A10A.29, bath-30, hgo-1, ndx-1, mig-13, K08C9.1, T10B11.6, ced-12, Y102A5C.6, srsx-6, ppm-1.A, asps-1,
K08F11.1, T08A9.13, rexd-1, tin-9.1, atl-1, F46A8.3, lron-5, fmo-5, C17F4.2, fbxa-153, Y54F10BM.9, R09H3.2, dbd-9, Y9C12A.1, ric-7, C28C12.12, VB0393L.2, cuc-1, nth-1, W04C9.5, Y53F4B.36, sax-7, ttr-57, rig-3, mre-11,
spp-5, Y105C5B.19, F53A3.7, T27E9.2, glb-22, C33F10.4, unc-9, srd-8, D2030.7, K08F9.4, Y75B7B.1, pmp-3, dop-1, plp-1, hrg-9, W09C3.3, F35H10.5, rab-3, Y47G7B.2, tcc-1, dgn-3, F17C11.13, dnc-1, glr-5, T05B9.1,
ddx-46, epg-5, tbc-19, mif-1, dhs-12, lon-2, F41B4.3, cnnm-3, T16A9.5, F43G6.17, dhcr-7, glh-1, tbx-43, unc-40, unc-115, arrd-26, F08G12.1, spp-1, T11G6.5, C53B7.2, fbxa-206, B0336.7, sru-28, gst-14, Y39A3CL.3,
lipl-5, famp-1, F13C5.1, eol-1, srw-40, F54E4.4, Y110A2AR.1, F13A2.2, dct-10, F27D4.6, mig-23, rme-8, unc-57, nhr-3, rlbp-1, rnh-2, W04B5.8, melo-1, C03F11.4, tba-7, noca-2, ttx-1, pqn-15, K07A1.3, immp-2,
Y119C1B.3, cpar-1, attf-5, unc-22, Y119D3B.21, slx-1, aldo-1, lelo-1, add-1, snr-1, Y53F4B.12, ced-6, pdr-1, twk-29, lmp-2, cku-80, F46H5.3, asg-1, F10G7.5, E01G6.2, Y46G5A.34, cpr-9, Y47H10A.4, W02G9.4, cdk-11.1,
ldh-1, jkk-1, lin-17, cnb-1, srx-70, ZC449.1, C26D10.6, F32D8.15, Y57E12AL.6, fbxa-197, mcp-1, F21E9.6, Y48G1BM.10, Y62E10A.13, F31E3.2, fbxa-212, Y48G8AL.7, nanp-1, sfxn-1.4, ceh-84, F33E2.10, Y41E3.1, dhhc-3, apa-2, tag-342,
C15H9.5, aipr-1, pud-2.2, F58B6.11, rsd-2, fbxa-108, ubl-5, R10E4.11, Y53G8AL.1, Y56A3A.2, moa-2, Y116F11A.6, hen-1, lsm-6, F14H3.15, nlp-15, hrg-11.4, iglr-1, fbxa-192, unc-10, C03B1.3, T10D4.6, hot-6, nssp-11, pbs-6,
C09E8.1, cbd-1, cyn-3, C16H3.3, F45F2.9, supr-1, zer-1, unc-79, W09C3.1, srh-177, Y73B3A.7, chdp-1, unc-68, hda-5, F58H7.5, D2005.3, srxa-10, par-5, Y37D8A.8, ZC477.3, T16G12.1, H06H21.37, mbl-1, srg-18, ptl-1,
snt-1, kin-2, bath-36, C29G2.7, ftn-2, nra-1, F14D2.5, F49H12.3, rho-1, F56A11.5, nssp-78, smg-8, nhr-182, C16A11.4, cyp-33C7, twk-40, unc-80, R11H6.5, T04D1.2, K05C4.9, clec-147, str-57, cec-7, R07E4.3, Y38H6C.7,
kin-4, C50F4.4, mvk-1, gar-2, unc-77, tba-4, egl-47, K01A2.10, sedl-1, casy-1, C17E7.9, syg-1, sdc-2, ric-3, Y74C10AL.2, soap-1, Y7A5A.24, Y62E10A.23, fbxa-167, F54F12.2, his-71, unc-112, Y65B4A.7, Y111B2A.12, T05E12.6,
nhr-104, Y82E9BR.18, Y57G11C.1147, T14B4.8, unc-44, nep-18, memb-2, lin-25, rab-6.1, R09F10.3, alh-11, cah-3, lgg-3, F37D6.3, C34F11.2, unc-69, F15D4.6, blos-7, Y48E1C.2, fkb-8, C36C5.15, Y45F3A.1, pqn-39, hpo-39, F35A5.8,
F41E6.5, ncx-4, pigx-1, ucr-2.1, nubp-1, C03E10.3, romo-1, abhd-3.1, Y22D7AR.3, R12C12.5, Y22D7AR.6, T16G12.12, bath-35, otub-1, pals-23, acc-4, pid-4, mdf-1, tpan-1, C49C3.8, neg-1, C40A11.8, F32D8.11, C34F6.9, fbxa-193,
bath-19, Y110A7A.7, F57B7.2, ntl-4, F49H12.2, cus-2, srt-63, H11L12.1, T21B10.3, F23H11.7, B0507.1, cima-1, pals-33, dmsr-7, gpc-2, ufm-1, swsn-4, gly-2, ftt-2, Y54F10BM.3, B0001.4, mdh-2, W04B5.3, mct-4, Y54E2A.10,
twk-46, srw-122, nsph-4.1, unc-63, F09G8.5, F36H9.7, Y37H2B.1, cka-2, W04B5.2, eif-3.D, ZK512.4, unc-1, rskn-1, C31H5.5, K10C9.7, W09B6.4, unc-11, gst-24, ksr-1, cyn-7, clr-1, C53A5.13, gtnt-48, ttr-11, C01A2.6,
stau-1, unc-38, srsx-5, pbs-1, gras-1, T27E4.1, hda-3, rnp-2, ZK688.9, zyg-9, acr-2, ilys-4, ugt-50, mca-3, Y75B8A.39, snf-5, sru-46, sru-27, ptp-3, zhp-4, cwn-1, sumv-2, Y57A10A.3, C27C7.1, blos-8,
lgc-46, M03E7.1, prmn-1, fbxa-90, ggtb-1, dpy-22, ubr-1, lec-1, oga-1, C39F7.1, pgs-1, sid-5, pud-1.2, ndx-4, gid-8, atat-2, pef-1, clec-12, Y105C5B.20, F21A9.2, sri-62, gld-1, dyrb-1, K10B2.4, stg-2,
W08F4.12, spe-9, sqt-2, clec-150, chil-1, K07F5.6, F58A3.4, F54F7.6, T27F6.7, nex-1, sfxn-2, lin-10, hda-11, Y46G5A.14, cmd-1, H14A12.5, C17D12.5, nduc-2, mtr-4, F07H5.4, C27F2.6, col-130, eif-3.C, Y82E9BR.17, cla-1,
W03F8.2, F47D12.3, sup-46, wdr-20, F44E5.1, twk-49, C04B4.2, C15B12.1, anoh-2, nekl-2, C16C8.5, mxl-2, glh-4, T16G12.3, lin-52, F44E2.6, gst-31, sut-6, hzl-1, C29F4.3, mdt-28, egg-4, lin-61, B0336.13, egl-10,
gpd-3, C06E7.2, rgef-1, pals-31, dpy-30, C14A11.9, T23G11.7, F42G10.1, drh-1, his-72, ret-1, C50D2.6, sulp-6, fog-2, lmd-2, pinn-1, dpy-5, cpr-1, C05C12.6, Y32H12A.8, gar-3, znfx-1, ces-1, unc-31, C25D7.12,
nuo-3, lact-9, F32D8.12, pph-7, nkcc-1, trpp-9, srd-43, usp-33, F59F4.3, ssu-2, Y34D9A.8, rab-37, sago-2, twf-2, fezf-1, zmp-1, pafo-1, R11H6.2, C15H9.9, str-253, R07A4.2, sqt-1, syd-2, Y32F6A.4, T28F3.8,
cdk-5, ZK154.6, W04G5.7, tbc-11, aps-1, F08G5.3, cul-1, dnj-1, C15C8.7, hmg-12, Y43F8B.10, T26C11.4, T20B12.5, gpcp-1, spe-15, Y48G1BM.6, ZC155.2, Y41D4A.6, sig-7, F34D10.3, mtm-9, msh-5, gcy-19, tbc-16, cpn-4,
rrf-1, lfi-1, F45G2.7, Y51A2D.18, aex-3, ubr-4, srh-70, F37C4.5, F28C6.10, W03G11.4, gln-6, Y105C5A.15, F28B3.10, nsph-4.2, wnk-1, hint-3, mdt-31, algn-14, elpc-2, R09H3.3, rev-3, clec-103, pitp-1, emre-1, Y6E2A.5,
cdd-2, gbb-1, K08E7.6, K09E9.3, F19D8.2, ZK616.2, unc-76, R08H2.8, spas-1, F55C12.4, ife-5, cdc-14, Y34B4A.4, ints-7, tbc-18, cdc-48.2, clip-1, aps-2, elo-5, trp-1, K02E2.8, ced-7, cyn-11, cha-1, C33C12.4,
srsx-25, usp28, ttbk-7, mtk-1, sec-61.B, jnk-1, Y49E10.16, mtq-2, emb-30, F43E2.6, snu-13, mag-1, lgc-31, letm-1, C45B2.2, skih-2, pals-38, K09E4.4, lido-11, T28A8.3, pfk-1.1, C17F4.7, gldi-5, ssna-1, Y57G7A.5,
spp-3, pkc-1, M02E1.1, nlp-57, uggt-1, F19B10.1, npr-16, lin-24, plc-1, M01G12.14, unc-8, unc-58, C32F10.8, lig-4, D2030.11, comt-3, C11H1.7, F19C6.2, ZK402.5, twk-13, hpo-30, elt-1, pph-6, gpr-158, F45E12.5,
ZK858.5, F23C8.8, C25D7.10, C26B9.2, simr-1, Y38E10A.24, Y7A5A.5, eat-18, Y47D3A.20, madf-1, aat-5, unc-26, meic-1, ptrg-1

Genes expressed here: enriched, WBPaper00025141; WBPaper00061340 (30):
tbc-7 R08D7.5 ZK287.1 T28D9.1 F15G9.1 R07E4.5 ttr-52 F47B8.3 Y51H4A.1 rgs-1 dnbp-1 T02E9.5 nmtn-1 ccnk-1 ben-1 Y72A10A.1 T19D12.6 F54G2.1 Y22D7AL.7 rgs-6 tig-2 unc-41 nlp-99 Y37H2A.10 syd-1
unc-2 T10B5.4 jip-1 acr-12 calf-1

Genes expressed here: enriched, WBPaper00025141; WBPaper00065841 (11):
- T13H5.1 (Receptor-type tyrosine-protein phosphatase kappa;Receptor-type tyrosine-protein phosphatase mu;protein-tyrosine-phosphatase)
- Y50D4B.1 (PB1 domain-containing protein;uncharacterized protein)
- dhs-17 (Retinol dehydrogenase 14)
- nlp-81 (Neuropeptide-Like Protein)
- Y51H7BR.4 (MARVEL domain-containing protein;uncharacterized protein)
- ZK265.7 (NAM-associated domain-containing protein)
- npr-2 (G-protein coupled receptors family 1 profile domain-containing protein)
- npr-29 (putative G-protein coupled receptor npr-29)
- rund-1 (RUN domain-containing protein)
- nssp-22 (neuronal small secreted protein)
- hecw-1 (E3 ubiquitin-protein ligase hecw-1)

Genes expressed here: enriched, WBPaper00025141; WBPaper00061651 (5):
ZK792.7, dpy-20, lbp-9, sbt-1, C30E1.9

Genes expressed here: enriched, WBPaper00025141; WBPaper00061651; WBPaper00065841 (6):
- C05E11.3 (uncharacterized protein)
- C47E8.3 (G-protein coupled receptors family 1 profile domain-containing protein)
- flp-5 (GAKFIRF-amide)
- hot-2 (Homolog of Odr-2 (Two))
- nlp-68 (Neuropeptide-like protein 68)
- nssp-84 (neuronal small secreted protein)

Genes expressed here: enriched, WBPaper00025141; WBPaper00061340; WBPaper00065841 (8):
ast-1, C17H11.1, fbxa-152, htrl-1, npr-20, pqn-36, tag-180, Y38H6C.20

Genes expressed here: enriched, WBPaper00061340 (211):
R11G1.7, mps-2, unc-104, K08C7.1, lag-1, ZK1010.8, C03B1.1, him-8, Y49E10.21, T05B11.7, hpo-34, grl-7, ZC443.2, C10G8.2, arrd-19, frpr-9, zhit-1, F39B2.3, prkl-1, Y64G10A.7, spe-18, Y59C2A.1, aak-1, str-125, T07F12.1,
R74.8, nlp-10, srlf-26, ephx-1, F32H2.7, W01C8.5, snt-4, max-1, Y5H2B.3, C35E7.9, H24K24.2, Y17G7B.22, madf-5, glb-5, ferl-1, B0198.3, R13H4.7, twk-17, T04F8.9, slcf-2, lntl-1, K09F6.13, hpo-36, Y73F8A.5, nhr-123,
rga-9, fbxb-43, F13H10.9, unc-75, mec-12, ensh-1, B0198.2, F14H12.7, F35D2.3, C03B1.10, idpc-2, fbxa-154, ZK177.11, F58F12.3, cpx-2, nhr-56, rabi-1, C29H12.6, T14B4.3, fbxb-81, cank-26, lst-5, Y54E10BL.3, T16A1.2, C30G4.2,
Y43F4A.1, hlh-32, F26D2.13, lin-14, srw-33, T04F8.3, Y43F8B.13, B0286.1, rhgf-1, lge-1, nhx-5, W01C9.1, hlh-19, bra-1, nhr-226, F26D2.15, W02C12.2, srw-135, oac-32, F35C11.5, zig-8, wht-6, nas-32, R04B3.2, sdz-15,
him-6, fbxb-44, ten-1, best-11, C04B4.4, B0250.18, C54H2.4, W10D9.1, T25F10.4, sulp-8, syx-2, C45B2.6, dhhc-4, zig-11, W01C9.2, cror-1, W08E3.4, K05F1.6, K07H8.5, E02A10.3, syx-4, F54B11.7, Y38H6C.8, rab-19, F14H12.17,
arr-1, igcm-4, his-41, VM106R.1, gna-2, lury-1, Y17D7C.6, F53H4.4, dos-1, F40F8.3, slc-17.6, C31H5.7, F21G4.5, pod-1, his-37, F45E1.1, Y23H5A.8, F27E5.3, marc-4, mkk-4, M88.3, C15C7.6, nhr-15, cnd-1, T14B4.9,
clp-1, nssp-70, F55A4.7, lat-1, C46H11.10, H35B03.1, unc-53, nssp-60, mrpl-45, F22B5.4, dma-1, C26B9.5, C34F6.11, fbxb-31, col-96, F36F2.7, F13E9.11, B0024.3, F21D9.1, F52B10.3, ZK757.1, glo-4, fbxa-137, abts-1, grl-13,
C13F10.1, F47B10.8, wht-5, lim-9, K01A2.4, C01G10.7, cpg-3, F13A2.4, Y57G11C.22, sdz-10, inpp-1, hum-5, F54C1.6, klp-7, fmi-1, fbxa-222, Y22D7AL.15, cpn-1, rep-1, C08F1.8, W06D11.3, rgs-2, K09G1.2, gst-3, frpr-1,
F36H1.11, igcm-2, K09C8.9, R05G6.10, srab-1, C54E10.6, C50F4.6, ccb-1, T27E4.5, npr-13, abu-4

Genes expressed here: enriched, WBPaper00061340; WBPaper00065841 (17):
aff-1, cah-1, F32D1.3, F53G12.8, F55D12.5, K08C9.5, K11H12.9, mig-39, ptr-5, R11G10.3, sra-10, srab-10, srsx-19, srv-24, T27A10.2, W03F9.4, ZK131.11

Genes expressed here: enriched, WBPaper00061340; WBPaper00061651; WBPaper00065841 (10):
K07H8.12 glb-9 ssp-28 sol-1 F54E4.3 ser-7 srv-7 eya-1 F53G12.9 srh-69

Genes expressed here: enriched, WBPaper00061651 (28):
nssp-91, nssp-38, Y53F4B.45, Y54G2A.18, rrn-3.1, hsp-16.11, rpl-7, ran-1, ubq-1, pghm-1, btbd-10, F59C12.4, unc-119, akap-1, sars-1, F27C1.2, ins-29, aip-1, Y94H6A.10, lars-1, cab-1, F26A3.4, istr-1, C53C7.5, hsp-4,
mbf-1, F21F3.6, T28B8.1

Genes expressed here: enriched, WBPaper00061651; WBPaper00065841 (16):
- C46C2.3 (uncharacterized protein)
- cbn-1 (EF-hand domain-containing protein)
- egl-3 (Neuroendocrine convertase 2)
- F23C8.13 (PDZ domain-containing protein)
- F33D4.4 (Putative sphingolipid delta(4)-desaturase)
- F56C4.1 (uncharacterized protein)
- kin-36 (Protein kinase domain-containing protein)
- mca-2 (Calcium-transporting ATPase)
- nlp-80 (Neuropeptide-Like Protein)
- nrsn-1 (uncharacterized protein)
- nssp-41 (MS Related Protein)
- nssp-62 (Neuropeptide-Like Protein)
- nssp-82 (Neuropeptide-Like Protein)
- pgal-1 (putative peptidyl-alpha-hydroxyglycine alpha-amidating lyase pgal-1)
- Y53G8AL.4 (Apple domain-containing protein)
- Y66D12A.24 (MARVEL domain-containing protein)

Genes expressed here: enriched, WBPaper00065841 (109):
gale-1, cnp-2, ubc-17, Y73B3A.17, zak-1, gap-3, set-11, R07E4.1, glam-4, cal-1, rabr-1, ZC581.9, snt-6, glb-4, H04M03.12, T22F7.4, ptr-25, Y48C3A.5, Y43F8B.20, C44H4.8, B0034.5, ncs-5, kcnl-2, glb-16, kvs-2,
glc-4, nssp-77, T10E9.5, C23H3.9, nssp-63, exc-5, Y46E12BL.8, F36D4.4, srv-2, H14E04.3, F19C7.8, npr-24, glb-3, K01A12.3, Y57G11C.41, ZK1067.4, pde-1, C50F4.9, lin-42, C50F4.1, nep-21, F13H6.5, tkr-3, F22F4.4, sfrp-1,
siss-1, T10B5.10, twk-42, atln-2, ZK1073.2, F46A8.13, bus-6, npr-3, frpr-5, H09F14.1, linc-113, col-182, T03G6.3, nas-8, nssp-24, nssp-58, sre-3, pac-1, Y73B3A.2, egl-2, sra-32, srsx-17, F35H12.1, cpna-4, degt-1,
nssp-74, F14B6.2, glb-33, sre-23, efn-4, Y54G2A.16, cut-3, trhr-1, R07B1.7, igeg-2, srz-83, F20A1.2, C34B4.3, tpst-2, lip-1, afd-1, dop-5, nhr-275, dsl-3, nhr-188, F09B9.5, nlp-11, npr-6, gnrr-7, trpa-2,
kvs-4, mel-11, iglr-3, nssp-83, K03A1.4, T21C9.11, srsy-2, prk-2, C38C5.1

Identifier: WBbt:0004740
Parent terms: is a pharyngeal interneuron; part of terminal bulb
